Gene set: GUGGULSTERONE
Species: Homo sapiens
Database: Harmonizome dataset DGIdb Drug Targets 2026
Link: https://dgidb.org/results?searchType=drug&searchTerms=GUGGULSTERONE
Set type: drug
Association: protein-drug associations by data aggregation and curation
Measurement: association by data aggregation

Genes (8):
- HSPB1 (heat shock protein family B (small) member 1)
- NR1H4 (nuclear receptor subfamily 1 group H member 4)
- RORC (RAR related orphan receptor C)
- ESR1 (estrogen receptor 1)
- NR3C1 (nuclear receptor subfamily 3 group C member 1)
- NFE2L2 (NFE2 like bZIP transcription factor 2)
- AR (androgen receptor)
- CYP3A4 (cytochrome P450 family 3 subfamily A member 4)
